Organism: Bos taurus
Source: Gene Ontology annotations
Aspect: molecular function
Evidence codes: IEA electronic annotation

Genes annotated directly (1):
- NHERF1 (NHERF family PDZ scaffold protein 1): enables, IEA

GO term: type 3 metabotropic glutamate receptor binding
Binding to a type 3 metabotropic glutamate receptor.
Identifier: GO:0031800
Parent terms: is a G protein-coupled glutamate receptor binding
